Set: intermediate stratum of m2B
Species: Mus musculus
Database: Enrichr library Allen Brain Atlas
Set type: genes expressed above or below the brain average in a brain structure
Resource: http://www.brain-map.org/

Up-regulated or higher (301):
Abca2, Acyp2, Adss1, Agr3, Agtr2, Agxt2, Akr1b10, Aldh1a1, Aldh1l1, Aldh5a1, Aldoc, Amtn, Ankrd34b, Ano10, Anxa10, Apoc4, Apol8, Armcx6, Asl, Atp8b1, Atpaf1, Atpsckmt, Awat2, B3galt5, Bbs4,
Bbs5, Bcas1, Bcl2, C11ORF94, C14ORF2, C1ORF233, C1ql2, C8ORF76, C9orf72, C9ORF9, Cables2, Cacna2d2, Cast, Ccdc18, Ccdc89, Cct8, Cd300lg, Cd3g, Cd83, Cdc7, Cdcp1, Cdhr2, Cep43, Cetn1, Chaf1b,
Chdh, Chrm2, Chrna4, Chrnb3, Clcn6, Clgn, Clptm1l, Clrn3, Col11a1, Commd9, Cpa5, Crebl2, Cryab, Crybb2, Cubn, Cxcl2, CYP2F1, Cyp2s1, Dbx1, Ddc, Ddt, Dlec1, Dlx4, Dnai1, Dnpep,
Dpysl3, Drd2, E2f2, Eaf1, Eif5a2, Elavl2, Eml2, En1, Endod1, Endog, Ephb1, Ercc6l, Ergic2, Erp27, Esrrb, Esrrg, Esyt1, Exd1, Fam169a, Fam184a, Fam81b, Fnip2, Fnta, Foxa2, Fsip2,
Fyttd1, Galnt4, Gatm, Gch1, Gimap6, Gjd3, Glra1, Gltpd2, Gpr101, Gpr20, Gpr37, Gpr75, Gsdmd, Gsdme, Gtpbp8, Gucy2c, Hcn2, Hcrtr1, Hjurp, Iars2, Igsf10, Il1b, Il1rl1, Il33, Insc,
Invs, Ipo11, Itgad, Kank4, Kcnd3, Kcnk5, Kcnn1, Kcns3, Kif3a, Klhl1, Lefty2, Lgi3, Lipa, Liph, Lix1, Llgl1, Lmln, LOC100506944, Lrrc24, Lrrc27, Lrrc3b, Lrrc61, Lrrc69, Lrrcc1, Lsm5,
Ltbp3, Ebf3, Mboat1, Micos10, Mif, Mkrn2, Mmp13, Mmp27, Mob3a, Mobp, Mos, Mog, Mpl, Mrpl19, Mrpl21, Msc, Mtmr2, Mtrr, Myom2, Naa50, Nanos3, Ndufab1, Ndufaf2, Ndufb5, Nemp1,
Nipal2, Nkrf, Nmrk2, Nova1, Npas1, Npff, Nrip2, Nsmaf, Nsun4, Ntn1, Ntsr1, Omd, Or4c3, Or52h1, Pafah1b3, Paqr5, Pax5, Pcca, Pcdhb16, Pcdhb3, Pcnp, Pdilt, Pgghg, Phb1, Pigl,
Pigt, Plcxd3, Plekhg3, Plekhh1, Plxna1, Pms1, Pnkd, Pnoc, Pnpla6, Ppara, Ppl, Prkra, Prss36, Psmb9, Psmd5, Ptger2, Ptpn11, Pttg1, Qdpr, Rab11a, Ranbp6, Rbpj, Rbpjl, Recql5, Rida,
Rigi, Rimkla, Ripk3, Rnd1, Rnd2, Rnf13, Rpl12, Rpp30, Rragb, Rtkn2, S100a9, Scgb3a2, Sec24a, Sele, Sgpp2, Shd, Slc10a2, Slc10a4, Slc12a2, Slc13a1, Slc18a2, Slc18a3, Slc22a15, Slc23a3, Slc30a9,
Slc35h1, Slc37a2, Slc39a13, Slc4a9, Slc6a3, Slc6a4, Slc7a13, Slfnl1, Sncg, Sntb2, Sord, Spem1, Spsb2, Steap2, Sv2c, Syt2, Tcerg1, Teddm1a, Tektl1, Th, Tmem154, Tmem53, Tnfsf14, Tprg1, Tsc22d3,
Tsen15, Ttbk2, Ttc23l, Ttf2, Ttyh2, Tubb4a, Txnrd1, Ube2v2, Ufsp2, Unc5b, Upf2, UQCRHL, Usp8, Vav1, Vegfb, Vma12, Vps33b, Wasf3, Wwp2, Xpnpep2, Zcchc17, Zcwpw2, Zfp14, Zfp551, ZNF384,
ZNF665

Down-regulated or lower (300):
Abcb7, Acap3, Adamts15, Adamts18, Adamts20, Adamts8, Adi1, Adm, Alkbh1, Alkbh8, Alox12, Alpi, Ampd1, Ankdd1b, Apex2, Arid5a, Arl4a, Armc10, Axin2, Bag4, Bcl7c, Bcl9l, Brpf3, Bsx, C10ORF54,
C10ORF62, C11ORF85, C12ORF73, C19ORF25, C1ORF53, C1ORF74, C6ORF15, C6ORF211, C8ORF37, Ca13, Ca5b, Cacng4, Calhm5, Capg, Cpb2, Card11, Carm1, Ca3, Catsper1, Ccdc86, Ccnb2, Cd300lb, Cd37, Cdca7, Cdh26,
Cdx2, Cenpi, Cinp, CLCA4, Cldn10, Cldn18, Cnot4, Cnot8, Col4a3, Coq4, Cplx4, Cpne2, Crip1, Cryl1, Crym, Csrp2, Cst5, Ctdsp1, Ctsz, Cul7, Cxcl12, Dars2, Ddx3y, Dhx33, Disp3,
Dmrta1, Dpyd, Drc5, Dusp23, Efhc1, Egfl6, Egfl7, Egfr, Eif4ebp2, Hlf, Etv4, Exoc3l2, F10, Faim, Fam162b, Fbxo17, Fbxo6, Fcgr2b, Fgf17, Fgf2, Fgfbp3, Fndc3b, Foxc1, Foxl1, Foxo1,
Foxs1, Frzb, G2e3, Gabra2, Gabrd, Gbp5, Gemin4, Gldc, Gmeb1, Gpa33, Gpr142, Gpr149, Grm2, Hdc, Higd1c, Hipk4, Hivep3, Hoxb3, Hoxd13, Hrh1, Htr7, Hyal3, Ift27, Il17re, Il2rb,
Il34, Iqcf5, Irf1, Irf5, Islr2, Itga8, Izumo1, Jpt2, Kcnip2, Kcnmb1, Kdm6a, KIF4A, Kiss1, Klk10, Kmo, Krt28, Lad1, Larp1, Lhx2, Lipn, Lmo2, Ly96, Mafb, Magt1, Maml3,
Mcm4, Mcm6, Mctp1, Mertk, Mettl22, Mgat4a, Mier2, Mixl1, Mkrn1, Mpeg1, Mphosph10, Mpig6b, Mpzl2, Mrgprx2, Muc13, Muc15, Mybpc2, Myh3, Myl12b, Myocd, Mzf1, Nab2, Nadk, Nalcn, Nme8,
Nol4, Nr2c2ap, Nr3c1, Nras, Nuak1, Nuf2, Nxnl2, Or13g1, Id3, Or51a7, OR8H1, Or9q1, P2rx2, P2ry6, Parp9, Pcdhga11, Pcdhga4, Pcdhgb2, PCDHGB3, Pcif1, Pdlim5, Per1, Pglyrp3, Pkd1l3, Pkd2l2,
Pkhd1, Plbd1, Plek, Plscr4, Pnmt, Pnrc2, Polq, Polr2g, Pou2f1, Prdx6, Prelid2, Prf1, Prkca, Prss58, Psmb10, Psmd8, Ptprr, Qrfp, Rag1, Ramp1, Rbp1, Rdh5, Reln, Rem2, Rfx2,
Rgn, Rgs1, Rhbg, Rhcg, Rnf138, Rnf20, S100a13, S100a6, SAA2-SAA4, Sack1e, Scnn1a, Sdc4, Sec24d, Sec31b, Sema3a, Sema3b, Serp1, Serpinb9, Six5, Ska1, Skap1, Slc16a7, Slc17a3, Slc22a13, Slc22a6,
Slc39a8, Slc46a1, Slc4a1, Slc67a1, Slc7a11, Slc7a7, Snai2, Socs6, Sp110, Sp7, Spaca1, Spmip8, Stoml3, Strc, Surf4, Syce1, Sycp2, Tas2r131, TAS2R41, Tbx4, Tctn2, Tekt3, Tex28, Tgfb1i1, Themis,
Tigd5, Tm4sf4, Tmem100, Tmprss7, Tnfsf15, Tns4, Trps1, Tspan33, Tssk3, Ttc29, Ttr, Txndc2, Ubxn6, Ucma, UGT2B10, Usp46, Vkorc1, Wfdc9, Xirp1, Yipf7, Ythdc1, Zbtb7c, Zfp354a, Zic1, ZNF362
